# spinal cord oligodendrocyte cell differentiation (GO:0021529)

Organism: Homo sapiens
Source: miEAA, GO Annotations indirect mature

microRNAs (36):
hsa-let-7b-5p, hsa-miR-1-3p, hsa-miR-1269a, hsa-miR-1273h-5p, hsa-miR-129-5p, hsa-miR-132-3p, hsa-miR-155-5p, hsa-miR-16-5p, hsa-miR-19a-3p, hsa-miR-19b-3p, hsa-miR-202-3p, hsa-miR-208a-3p, hsa-miR-30b-3p, hsa-miR-30c-1-3p, hsa-miR-30c-2-3p, hsa-miR-3122, hsa-miR-3148, hsa-miR-335-5p, hsa-miR-3689a-3p, hsa-miR-3689b-3p, hsa-miR-3689c, hsa-miR-3913-5p, hsa-miR-450a-1-3p, hsa-miR-4668-5p, hsa-miR-499a-5p,
hsa-miR-548n, hsa-miR-562, hsa-miR-651-3p, hsa-miR-6513-5p, hsa-miR-6731-5p, hsa-miR-6779-5p, hsa-miR-6780a-5p, hsa-miR-6788-5p, hsa-miR-6878-5p, hsa-miR-8085, hsa-miR-887-5p
